Relations of Homo sapiens YIPF2 in curated interaction databases, through Pathway Commons

YIPF2 interacts with ACTA2 (IntAct/BioGRID) [PMID 26186194, 28514442, 33961781]; APOB (BioGRID) [PMID 26186194]; AQP6 (IntAct/BioGRID) [PMID 32296183]; CREB3 (BioGRID) [PMID 21516116]; ELAVL1 (BioGRID) [PMID 19322201]; ERGIC3 (IntAct/BioGRID) [PMID 32296183]; FATE1 (IntAct/BioGRID) [PMID 21516116]; FFAR2 (IntAct/BioGRID) [PMID 32296183]; GPR42 (IntAct/BioGRID) [PMID 32296183]; HNRNPH1 (BioGRID) [PMID 26760575]; HSD17B13 (IntAct/BioGRID) [PMID 32296183]; LEPROTL1 (IntAct/BioGRID) [PMID 32296183]; MFSD14B (IntAct/BioGRID) [PMID 32296183]; PGRMC2 (IntAct/BioGRID) [PMID 32296183]; RNF185 (IntAct/BioGRID) [PMID 25416956, 32296183]; RNF5 (IntAct/BioGRID) [PMID 25416956, 32296183]; SHISAL2A (IntAct/BioGRID) [PMID 32296183]; SLC10A6 (IntAct/BioGRID) [PMID 32296183]; SLC30A2 (IntAct/BioGRID) [PMID 32296183]; SLC39A3 (IntAct/BioGRID) [PMID 32296183]; SPCS1 (BioGRID) [PMID 32296183]; STING1 (IntAct/BioGRID) [PMID 32296183]; SYPL2 (IntAct/BioGRID) [PMID 32296183]; TMEM143 (IntAct/BioGRID) [PMID 32296183]; TMEM14B (IntAct/BioGRID) [PMID 32296183].
YIPF2 interacts with TMX2 (IntAct/BioGRID) [PMID 32296183]; TOMM34 (BioGRID) [PMID 33961781]; TVP23B (IntAct/BioGRID) [PMID 32296183]; VIM (BioGRID) [PMID 33961781]; YIPF6 (IntAct/BioGRID) [PMID 16189514, 25416956, 32296183].